Absent Sperm Flagellum MP:0008545
Mus musculus, Enrichr library MGI Mammalian Phenotype Level 4 2024

Set type: genes associated with a phenotype
Resource: http://www.informatics.jax.org/

Genes (41):
Bbs2, Bbs1, Ttll1, Prss50, Sgms1, Mkks, Bbs5, Arl6, Enkd1, Cfap206, Golga3, Dnah8, Cetn1, Gmcl1, Cfap65, Agbl5, Ift56, Iqcg, Drc1, Cfap70, Cabcoco1, Dzip1, Npc1, Foxj1, Bbs7,
Spmap2, Dnah10, Lrguk, Ccdc42, Cfap69, Cfap43, Dnah2, Armc2, Spatc1l, Cep78, Bbs4, Cfap44, Septin12, Lrrc46, Hook1, Meig1
